Relations of Homo sapiens PTRH2 in curated interaction databases, through Pathway Commons

PTRH2 interacts with ABCC2 (BioGRID) [PMID 22939629]; ABCD3 (BioGRID) [PMID 29568061]; ACBD3 (BioGRID) [PMID 29568061]; ACSL3 (BioGRID) [PMID 29568061]; ACTB (BioGRID) [PMID 34079125]; ADCY9 (BioGRID) [PMID 29568061]; AKAP1 (BioGRID) [PMID 29568061, 34079125]; ALDH3A2 (BioGRID) [PMID 29568061]; ALDH9A1 (BioGRID) [PMID 29568061]; ANKLE2 (BioGRID) [PMID 29568061]; ANKMY2 (BioGRID) [PMID 29568061]; ARF4 (BioGRID) [PMID 29568061]; ARHGEF10 (IntAct/BioGRID) [PMID 26186194, 28514442, 33961781]; ATF6 (BioGRID) [PMID 29568061]; ATP5F1C (BioGRID) [PMID 29568061]; ATP5PD (BioGRID) [PMID 29568061]; ATP5PF (BioGRID) [PMID 29568061]; ATP5PO (BioGRID) [PMID 29568061]; ATP6V0A1 (BioGRID) [PMID 22939629]; ATP6V0A2 (BioGRID) [PMID 22939629]; ATP6V1D (BioGRID) [PMID 22939629]; ATP6V1F (BioGRID) [PMID 29568061]; ATPAF1 (BioGRID) [PMID 29568061]; C9orf72 (BioGRID) [PMID 29568061]; CANX (BioGRID) [PMID 35271311].
PTRH2 interacts with CAST (BioGRID) [PMID 29568061]; CAV1 (BioGRID) [PMID 34079125]; CBX3 (BioGRID) [PMID 34079125]; CCDC47 (BioGRID) [PMID 29568061, 35271311]; CCNF (BioGRID) [PMID 36114006]; CD55 (BioGRID) [PMID 22939629]; CD7 (IntAct/BioGRID) [PMID 28514442, 33961781]; CDC34 (BioGRID) [PMID 29564676]; CDCA3 (BioGRID) [PMID 29568061]; CDKAL1 (BioGRID) [PMID 29568061, 33961781]; CDS2 (BioGRID) [PMID 29568061]; CFTR (IntAct) [PMID 36012204]; CHCHD2 (BioGRID) [PMID 27499296]; CHRM3 (IntAct/BioGRID) [PMID 28514442, 33961781]; CHST8 (BioGRID) [PMID 33961781]; CIT (BioGRID) [PMID 31586073]; CKAP4 (BioGRID) [PMID 29568061]; CLCC1 (BioGRID) [PMID 29568061]; CLEC5A (IntAct/BioGRID) [PMID 26186194, 28514442, 33961781]; CLTC (IntAct/BioGRID) [PMID 26496610]; COL12A1 (BioGRID) [PMID 29568061]; COPE (BioGRID) [PMID 29568061]; COQ9 (BioGRID) [PMID 27499296]; CPD (BioGRID) [PMID 29568061]; CXCR4 (BioGRID) [PMID 33961781].
PTRH2 interacts with DDRGK1 (BioGRID) [PMID 29568061, 32807901]; DERL1 (BioGRID) [PMID 34079125]; DLK1 (IntAct/BioGRID) [PMID 26186194, 28514442]; DNAJC25 (BioGRID) [PMID 33957083]; DNM1L (BioGRID) [PMID 29568061]; DSG2 (BioGRID) [PMID 29568061]; DUSP22 (BioGRID) [PMID 27432908]; DUSP6 (BioGRID) [PMID 27432908]; DUSP8 (BioGRID) [PMID 27432908]; DUSP9 (BioGRID) [PMID 27432908]; DVL1 (BioGRID) [PMID 29568061]; EFTUD2 (BioGRID) [PMID 28515276]; EGLN3 (BioGRID) [PMID 26972000]; EHBP1 (BioGRID) [PMID 29568061]; EIF2AK3 (BioGRID) [PMID 29568061]; EMC1 (BioGRID) [PMID 29568061]; EMC7 (BioGRID) [PMID 29568061]; EMD (BioGRID) [PMID 29568061]; ESR1 (IntAct/BioGRID) [PMID 31527615]; ESR2 (BioGRID) [PMID 29509190]; ESYT1 (BioGRID) [PMID 29568061]; EVA1B (BioGRID) [PMID 33961781]; EXD2 (BioGRID) [PMID 29568061]; EYA3 (BioGRID) [PMID 27432908, 28675297]; FFAR1 (BioGRID) [PMID 33961781].
PTRH2 interacts with FKBP8 (BioGRID) [PMID 29568061]; FLOT1 (BioGRID) [PMID 22939629]; FLOT2 (BioGRID) [PMID 22939629]; FNDC3A (BioGRID) [PMID 29568061]; FZR1 (BioGRID) [PMID 33306668]; GADD45GIP1 (BioGRID) [PMID 22939629]; GOLGA3 (BioGRID) [PMID 29568061]; GOPC (BioGRID) [PMID 29568061]; GORASP2 (BioGRID) [PMID 29568061]; GPIHBP1 (BioGRID) [PMID 33961781]; GPR21 (IntAct/BioGRID) [PMID 28514442]; GRPR (IntAct/BioGRID) [PMID 28514442]; H4C1 (BioGRID) [PMID 30804502]; H4C11 (BioGRID) [PMID 30804502]; H4C12 (BioGRID) [PMID 30804502]; H4C13 (BioGRID) [PMID 30804502]; H4C14 (BioGRID) [PMID 30804502]; H4C15 (BioGRID) [PMID 30804502]; H4C16 (BioGRID) [PMID 30804502]; H4C2 (BioGRID) [PMID 30804502]; H4C3 (BioGRID) [PMID 30804502]; H4C4 (BioGRID) [PMID 30804502]; H4C5 (BioGRID) [PMID 30804502]; H4C6 (BioGRID) [PMID 30804502]; H4C8 (BioGRID) [PMID 30804502].
PTRH2 interacts with H4C9 (BioGRID) [PMID 30804502]; HAGH (BioGRID) [PMID 29568061]; HGS (BioGRID) [PMID 29568061]; HK1 (BioGRID) [PMID 29568061]; HLA-B (BioGRID) [PMID 29568061]; HMOX2 (IntAct/BioGRID) [PMID 28514442]; HNF4A (BIND) [PMID 14988562]; HSCB (IntAct/BioGRID) [PMID 28380382]; HSPA1A (BioGRID) [PMID 32687490]; HSPA1B (BioGRID) [PMID 32687490]; HSPA7 (BioGRID) [PMID 32687490]; HTR2C (IntAct/BioGRID) [PMID 28514442, 33961781]; HTR3A (IntAct/BioGRID) [PMID 28514442, 33961781]; IARS2 (BioGRID) [PMID 29568061]; IKBKE (IntAct) [PMID 17353931]; IMMT (BioGRID) [PMID 29568061]; INS (BioGRID) [PMID 32457219]; ISM2 (BioGRID) [PMID 33961781]; JUP (BioGRID) [PMID 22939629]; KRAS (IntAct/BioGRID) [PMID 30194290]; LAMTOR3 (BioGRID) [PMID 22939629]; LEMD3 (BioGRID) [PMID 29568061]; LGALS9 (BioGRID) [PMID 31995728]; LHFPL6 (BioGRID) [PMID 33961781]; LMBR1L (BioGRID) [PMID 31073040].
PTRH2 interacts with LRRK2 (IntAct/BioGRID) [PMID 31046837]; LSG1 (BioGRID) [PMID 29568061]; MAVS (BioGRID) [PMID 29568061]; MED21 (IntAct/BioGRID) [PMID 28514442]; MFF (BioGRID) [PMID 29568061]; MINDY2 (IntAct/BioGRID) [PMID 26186194, 28514442, 33961781]; MRPL42 (BioGRID) [PMID 33961781]; MTDH (BioGRID) [PMID 29568061]; MYO6 (BioGRID) [PMID 29568061]; NIPAL1 (BioGRID) [PMID 33961781]; NME3 (BioGRID) [PMID 29568061]; NRAS (IntAct/BioGRID) [PMID 30194290]; NSF (BioGRID) [PMID 29568061]; NUP107 (BioGRID) [PMID 29568061]; NUP155 (BioGRID) [PMID 29568061]; OCIAD1 (BioGRID) [PMID 29568061]; OR10H1 (BioGRID) [PMID 33961781]; OR10H2 (BioGRID) [PMID 33961781]; P2RY6 (IntAct/BioGRID) [PMID 30833792]; PDE2A (BioGRID) [PMID 33087821]; PDIA4 (BioGRID) [PMID 29568061]; PDXDC1 (BioGRID) [PMID 29568061]; PEX5 (BioGRID) [PMID 29568061]; PGRMC1 (BioGRID) [PMID 29568061]; PGRMC2 (BioGRID) [PMID 29568061].
PTRH2 interacts with PHYHIP (IntAct/BioGRID) [PMID 26186194, 28514442, 33961781]; PLGRKT (IntAct) [PMID 29568061]; PRC1 (BioGRID) [PMID 31586073]; PTK2 (IntAct/BioGRID) [PMID 21383007]; PTPN1 (BioGRID) [PMID 27432908, 29568061, 32877691]; RAB5A (BioGRID) [PMID 34079125]; RAC3 (BioGRID) [PMID 31871319]; RAF1 (BioGRID) [PMID 36244648]; RAMP3 (BioGRID) [PMID 33961781]; RB1CC1 (BioGRID) [PMID 34226595]; RECQL4 (BioGRID) [PMID 29229926]; RHOA (BioGRID) [PMID 31871319]; RHOB (BioGRID) [PMID 31871319]; RHOC (BioGRID) [PMID 31871319]; RHOJ (BioGRID) [PMID 31871319]; RHOT2 (BioGRID) [PMID 29568061]; RND2 (BioGRID) [PMID 31871319]; RNF4 (BioGRID) [PMID 29180619]; RPL35A (BioGRID) [PMID 33961781]; RPN2 (BioGRID) [PMID 36168628]; RPS15 (BioGRID) [PMID 22939629]; RPS2 (BioGRID) [PMID 22939629]; RTN3 (BioGRID) [PMID 33961781]; RTN4 (BioGRID) [PMID 29568061]; SAAL1 (BioGRID) [PMID 33961781].
PTRH2 interacts with SCFD1 (BioGRID) [PMID 29568061]; SCGB2A1 (BioGRID) [PMID 33961781]; SCGB2A2 (IntAct/BioGRID) [PMID 28514442]; SEC16A (BioGRID) [PMID 29568061]; SEC61B (BioGRID) [PMID 35271311]; SERINC2 (BioGRID) [PMID 33961781]; SIGLEC10 (IntAct/BioGRID) [PMID 28514442, 33961781]; SLC15A3 (IntAct/BioGRID) [PMID 30833792]; SLC18A1 (IntAct/BioGRID) [PMID 28514442, 33961781]; SLC22A4 (BioGRID) [PMID 33961781]; SLC31A2 (BioGRID) [PMID 33961781]; SLC39A12 (IntAct/BioGRID) [PMID 28514442]; SLC6A15 (IntAct/BioGRID) [PMID 28514442, 29568061, 33961781]; SLC7A5 (BioGRID) [PMID 29568061]; SMCR8 (BioGRID) [PMID 29568061]; SNRNP70 (BioGRID) [PMID 29802200]; SQSTM1 (BioGRID) [PMID 30581152]; SRMS (IntAct/BioGRID) [PMID 32707033]; SRPRB (BioGRID) [PMID 29568061]; STBD1 (BioGRID) [PMID 29568061]; STIM1 (BioGRID) [PMID 29568061]; STIM2 (BioGRID) [PMID 29568061]; STT3B (BioGRID) [PMID 22939629]; SYAP1 (BioGRID) [PMID 29568061]; SYNGR1 (BioGRID) [PMID 33961781].
PTRH2 interacts with SYT6 (BioGRID) [PMID 33961781]; TACC1 (BioGRID) [PMID 29568061]; TDRKH (BioGRID) [PMID 29568061]; TECTB (BioGRID) [PMID 33961781]; TEX29 (IntAct/BioGRID) [PMID 28514442]; TGFA (BioGRID) [PMID 33961781]; TIPARP (BioGRID) [PMID 35439318]; TLE5 (BIND/IntAct/BioGRID/HPRD) [PMID 15006356, 22952044]; TLR5 (IntAct/BioGRID) [PMID 28514442, 33961781]; TM4SF5 (BioGRID) [PMID 33961781]; TMEM169 (BioGRID) [PMID 33961781]; TMEM209 (BioGRID) [PMID 29568061]; TNFRSF10B (IntAct/BioGRID) [PMID 26186194, 28514442, 33961781]; TRIM31 (BioGRID) [PMID 34650049]; TRIM67 (BioGRID) [PMID 36215168]; TUBB (BioGRID) [PMID 34079125]; UBXN4 (BioGRID) [PMID 29568061]; UFL1 (BioGRID) [PMID 32807901]; UNC93B1 (IntAct/BioGRID) [PMID 30833792]; USP30 (BioGRID) [PMID 29568061]; VAMP5 (BioGRID) [PMID 33961781]; VAPA (BioGRID) [PMID 29568061]; VAPB (BioGRID) [PMID 29568061]; VEZT (BioGRID) [PMID 29568061]; VIRMA (BioGRID) [PMID 29507755].
PTRH2 interacts with VPS13D (BioGRID) [PMID 29568061]; VRK2 (BioGRID) [PMID 29568061]; WDR41 (BioGRID) [PMID 29568061]; WDR5 (BioGRID) [PMID 33022573]; WIF1 (BioGRID) [PMID 33961781]; YIPF3 (IntAct/BioGRID) [PMID 28514442]; ZC3HAV1 (BioGRID) [PMID 29568061]; ZRANB1 (BioGRID) [PMID 35944360].